Organism: Homo sapiens
Source: Enrichr library BioPlex 2017
Set type: proteins that physically interact with the named protein or belong to its complex
Resource: http://bioplex.hms.harvard.edu/

Genes (12):
- MMP10 (matrix metallopeptidase 10)
- DKKL1 (dickkopf like acrosomal protein 1)
- MANSC1 (MANSC domain containing 1)
- HLA-DPA1 (major histocompatibility complex, class II, DP alpha 1)
- CYP1A1 (cytochrome P450 family 1 subfamily A member 1)
- MMP3 (matrix metallopeptidase 3)
- PRXL2B (peroxiredoxin like 2B)
- FGL1 (fibrinogen like 1)
- FGF3 (fibroblast growth factor 3)
- EPHA1 (EPH receptor A1)
- ADCYAP1 (adenylate cyclase activating polypeptide 1)
- DDX31 (DEAD-box helicase 31)

Gene set: NUCB1
